# NCI-H1299_cell

Organism: Homo sapiens
Source: Enrichr library Jensen TISSUES
Set type: genes or proteins expressed in a tissue or cell type
Resource: http://tissues.jensenlab.org/

Genes (16):
- ALKBH2 (alkB homolog 2, alpha-ketoglutarate dependent dioxygenase)
- ATP2C1 (ATPase secretory pathway Ca2+ transporting 1)
- DOCK3 (dedicator of cytokinesis 3)
- GABRE (gamma-aminobutyric acid type A receptor subunit epsilon)
- HMGN5 (high mobility group nucleosome binding domain 5)
- HNRNPA3 (heterogeneous nuclear ribonucleoprotein A3)
- HSA-MIR-3162-3P
- HSA-MIR-512-3P
- HSA-MIR-512-5P
- MDM2 (MDM2 proto-oncogene)
- MIR663A (microRNA 663a)
- MORF4L2 (mortality factor 4 like 2)
- NIT2 (nitrilase family member 2)
- SLC35B3 (solute carrier family 35 member B3)
- SLC35F2 (solute carrier family 35 member F2)
- TP53 (tumor protein p53)
